FBRS
Homo sapiens, miEAA, NPInter mature

microRNAs (18):
- hsa-miR-520e-3p
- hsa-miR-296-3p
- hsa-miR-503-3p
- hsa-miR-520b-3p
- hsa-miR-412-3p
- hsa-miR-302b-3p
- hsa-miR-144-3p
- hsa-miR-877-3p
- hsa-miR-138-2-3p
- hsa-miR-373-3p
- hsa-miR-22-3p
- hsa-miR-520c-3p
- hsa-miR-372-3p
- hsa-miR-302d-3p
- hsa-miR-302a-3p
- hsa-miR-302e
- hsa-miR-520d-5p
- hsa-miR-520a-5p
